PMC5698910 F1
Homo sapiens, Enrichr library PFOCR Pathways 2023

Study: PMC5698910
Set type: genes read from a pathway figure of a published paper
Resource: https://pfocr.wikipathways.org/

Genes (9):
CH25H CYP27A1 CYP39A1 CYP46A1 CYP7B1 CYP8B1 FGF15 FGF19 S1PR2
